SB-733894
Homo sapiens, Probes & Drugs

Targets (4):
- TNIK (TRAF2 and NCK interacting kinase): inhibitor; biochemical pActivity 6.09
- STK4 (serine/threonine kinase 4): inhibitor; biochemical pActivity 5.7
- MYLK2 (myosin light chain kinase 2): inhibitor
- NLK (nemo like kinase): inhibitor; biochemical pActivity 5.73
